GO term: mesenchyme development
Species: Xenopus tropicalis
Database: Gene Ontology annotations
Description: The process whose specific outcome is the progression of a mesenchymal tissue over time, from its formation to the mature structure. A mesenchymal tissue is made up of loosely packed stellate cells.
Identifier: GO:0060485
Synonyms: mesenchymal development
Parent terms: is a tissue development; is a animal gross anatomical part developmental process; part of animal organ development
Child terms with annotated genes: mesenchymal cell differentiation (52); kidney mesenchyme development (1); mesenchyme morphogenesis (4)
Aspect: biological process
Evidence codes: IEA electronic annotation

Genes annotated directly (2):
- bmp7 (bone morphogenetic protein 7, gene 1): acts upstream of or within, IEA
- smad2 (SMAD family member 2): acts upstream of or within, IEA

Further genes annotated to more specific terms (56):
pbx1 acta2 zic4 sema3a zic2 olfm1 hes4 hmgn1 acta1 sema3e loxl2 akna pax3 sema6a wtip foxd3 sema3d sema4a coro1c kbtbd8 phactr4 sema3fl id3 sema3b MGC75582
irx1 tes sema4d foxd1 snai2 limd1 sema4b sema7a sema4c zic3 sema5b elp3 sema3c sema3f snai1 sox9 sema6d tcf21 sema6c tgfbr3 rac1 sema6b wnt11 pax7 pwwp2a
sox8 sox10 actc1 pwwp2b zic5 nrp1
